Organism: Rattus norvegicus
Source: Gene Ontology annotations
Aspect: molecular function
Evidence codes: IBA biological aspect of ancestor; IDA direct assay; IEA electronic annotation; ISO sequence orthology

Genes annotated directly (1):
- Gmps: enables, IDA PMID:3436958; IEA; IBA; ISO

GO term: GMP synthase activity
Catalysis of the reaction: ATP + XMP + NH4+ = AMP + diphosphate + GMP + 2H+.
Identifier: GO:0003921
Parent terms: is a ligase activity, forming carbon-nitrogen bonds; part of GMP synthase (glutamine-hydrolyzing) activity
